Relations of Homo sapiens EDEM1 in MSigDB transcription factor motif sets, through Pathway Commons

EDEM1 has its expression controlled by BACH2; CUX1; E2F1; E4F1; GTF2A1; GTF2A2; HNF4A; MEF2A; PAX3; SP1; VSX1.